Set: melanophore stripe
Species: Danio rerio
Database: FishEnrichr library Phenotype GeneRIF Predicted zscore
Set type: genes predicted for the term from their co-expression with genes already linked to it

Genes (72):
- ackr3b (atypical chemokine receptor 3b)
- acvrl1 (activin A receptor like type 1)
- akt2 (AKT serine/threonine kinase 2)
- amotl2a (angiomotin like 2a)
- atp6v0ca (ATPase H+ transporting V0 subunit ca)
- bace2 (beta-secretase 2)
- cct2 (chaperonin containing TCP1, subunit 2 (beta))
- cd2ap (CD2 associated protein)
- cdh2 (cadherin 2, type 1, N-cadherin (neuronal))
- cemip2 (cell migration inducing hyaluronidase 2)
- cnn2 (calponin 2)
- col18a1a (collagen type XVIII alpha 1 chain a)
- dusp6 (dual specificity phosphatase 6)
- ehd1b (EH domain containing 1b)
- ephb4b (eph receptor B4b)
- fbn3 (fibrillin 3)
- flt4 (fms related receptor tyrosine kinase 4)
- fn1a (fibronectin 1a)
- frem1b (Fras1 related extracellular matrix 1b)
- furina (furin, paired basic amino acid cleaving enzyme a)
- fzd2 (frizzled class receptor 2)
- fzd7a (frizzled class receptor 7a)
- gfpt1 (glutamine--fructose-6-phosphate transaminase 1)
- gja4 (gap junction protein alpha 4)
- gli2a (GLI family zinc finger 2a)
- gna12a (G protein subunit alpha 12a)
- gpc4 (glypican 4)
- hey2 (hes related family bHLH transcription factor with YRPW motif 2)
- hmox1a (heme oxygenase 1a)
- iars1 (isoleucyl-tRNA synthetase 1)
- ism1 (isthmin 1)
- itga5 (integrin subunit alpha 5)
- itgav (integrin subunit alpha V)
- jag1b (jagged canonical Notch ligand 1b)
- jam3b (junctional adhesion molecule 3b)
- kita (KIT proto-oncogene, receptor tyrosine kinase a)
- klf6a (KLF transcription factor 6a)
- krt8 (keratin 8)
- lamb1a (laminin subunit beta 1a)
- lfng (LFNG O-fucosylpeptide 3-beta-N-acetylglucosaminyltransferase)
- loxl3b (lysyl oxidase like 3b)
- mafba (MAF bZIP transcription factor Ba)
- mcoln1a (mucolipin TRP cation channel 1a)
- mitfa (melanocyte inducing transcription factor a)
- mmp14b (matrix metallopeptidase 14b (membrane-inserted))
- mvp (major vault protein)
- naca (nascent polypeptide associated complex subunit alpha)
- nme2b.1 (NME/NM23 nucleoside diphosphate kinase 2b, tandem duplicate 1)
- notch3 (notch receptor 3)
- nrarpa (NOTCH regulated ankyrin repeat protein a)
- oca2 (oculocutaneous albinism II)
- plod1a (procollagen-lysine, 2-oxoglutarate 5-dioxygenase 1a)
- plxnb2a.1 (plexin b2a, tandem duplicate 1)
- pmela (premelanosome protein a)
- pmelb (premelanosome protein b)
- psen2 (presenilin 2)
- rab11a (RAB11a, member RAS oncogene family)
- rpl5a (ribosomal protein L5a)
- sdc2 (syndecan 2)
- slc24a5 (solute carrier family 24 member 5)
- slc3a2a (solute carrier family 3 member 2a)
- slc45a2 (solute carrier family 45 member 2)
- slc7a7 (solute carrier family 7 member 7)
- svep1 (sushi, von Willebrand factor type A, EGF and pentraxin domain containing 1)
- tfec (transcription factor EC)
- trpv1 (transient receptor potential cation channel, subfamily V, member 1)
- tspan36 (tetraspanin 36)
- vclb (vinculin b)
- wnt5b (wingless-type MMTV integration site family, member 5b)
- wnt9a (wingless-type MMTV integration site family, member 9A)
- yap1 (Yes1 associated transcriptional regulator)
- znf503 (zinc finger protein 503)
